Organism: Sus scrofa
Source: Gene Ontology annotations
Aspect: molecular function
Evidence codes: IBA biological aspect of ancestor; IEA electronic annotation; ISS sequence or structural similarity

Genes annotated directly (1):
- CTH: enables, IBA; IEA; ISS

GO term: cystathionine gamma-lyase activity
Catalysis of the reaction: L-cystathionine + H2O = 2-oxobutanoate + L-cysteine + NH4+.
Identifier: GO:0004123
Parent terms: is a carbon-sulfur lyase activity
